Organism: Homo sapiens
Source: CellMarker 2.0
Tissue: Salivary gland
Condition: normal

Marker genes (2):
- CD19 (CD19 molecule): experiment (PMID 31209070)
- CD27 (CD27 molecule): experiment (PMID 31209070)

Cell type: Memory B cell, Salivary gland
Cell Ontology: CL:0000787
Papers: Regulatory roles of IL-10-producing human follicular T cells. The Journal of experimental medicine 2019 (PMID 31209070)
